Focal T2 hypointense thalamic lesion
Homo sapiens, Human Phenotype Ontology gene annotations

A darker than expected T2 signal on magnetic resonance imaging (MRI) of the thalamus. This term refers to a localized hypointensity affecting a particular region of the thalamus.

Identifier: HP:0012691
Parent terms: is a Abnormal thalamic MRI signal intensity

Genes with this phenotype in their diseases (11):
- AKT1 (AKT serine/threonine kinase 1): Meningioma (ORPHA:2495, frequent)
- BAP1 (BRCA1 associated deubiquitinase 1): Meningioma (ORPHA:2495, frequent)
- NF2 (NF2, moesin-ezrin-radixin like (MERLIN) tumor suppressor): Meningioma (ORPHA:2495, frequent)
- PDGFB (platelet derived growth factor subunit B): Meningioma (ORPHA:2495, frequent)
- PIK3CA (phosphatidylinositol-4,5-bisphosphate 3-kinase catalytic subunit alpha): Meningioma (ORPHA:2495, frequent)
- SMARCB1 (SWI/SNF related BAF chromatin remodeling complex subunit B1): Meningioma (ORPHA:2495, frequent)
- SMARCE1 (SWI/SNF related BAF chromatin remodeling complex subunit E1): Meningioma (ORPHA:2495, frequent)
- SMO (smoothened, frizzled class receptor): Meningioma (ORPHA:2495, frequent)
- SUFU (SUFU negative regulator of hedgehog signaling): Meningioma (ORPHA:2495, frequent)
- TERT (telomerase reverse transcriptase): Meningioma (ORPHA:2495, frequent)
- TRAF7 (TNF receptor associated factor 7): Meningioma (ORPHA:2495, frequent)
